Organism: Homo sapiens
Source: ChEA3 tissue library, muscle
Content: genes co-expressed with the factor in samples of this tissue

Co-expressed genes (300):
SVIL, CLCN4, CIPC, TMCC1, PFKM, MTMR10, PCBD2, RRAGD, USP13, THRB, MYPN, TACC2, SFMBT1, TRDN, ADCY2, NRAP, FBXO34, USP25, CACNA1S, KALRN, UBR3, KPNA4, GPHN, DIS3L, KIF1B,
ZYG11B, KBTBD12, ATP1A2, LRRC2, CEP85, PRKN, NDUFS1, SATB1, CPEB3, RNF144B, NEU3, FBXO40, AC013461.1, DTNA, CASQ1, TXLNB, RPP14, CAND2, VWA8, SETD3, REV1, OXNAD1, FEM1A, MYBPC1, C1orf21,
ZNF41, ALDH1L1, ASB11, FSD2, PRKCQ, TBX15, MTUS1, IDE, TBC1D4, PHKB, MYOZ1, MYLIP, PLCL2, STAT5B, GHR, EPM2A, PDLIM3, KLHL31, LONRF2, MYOM2, PPP2R3A, TARS3, RASGRP3, LMOD2, USP24,
DEPTOR, ASB8, MYOT, KPNA1, PLA2G4C, PDE4DIP, AFF1, AGO4, PYGM, SOX6, ANKRD39, LIMCH1, CAP2, BCL2, ASB14, LMOD3, DCAF6, ZBTB44, SLC9A2, PPM1A, KAT2B, MID2, ANKRD40, RABEP1, CASTOR3P,
CLIC5, CEP68, SAR1B, PHKA1, DAPK2, HOMER2, ZNF423, MPP7, FAF1, MTMR3, FHIP1A, CMYA5, PTCD3, SYNE2, PKIA, SETBP1, COQ8A, WI2-1896O14.1, RYR1, TMLHE, PGM1, POLR3E, OSBPL11, CECR2, CLASP2,
RETREG1, CAMK2A, SLC25A12, SOS2, EGF, NT5C1A, ANO5, PPP1R3A, FHL1, ZFPM2, RMND5A, AMPD1, MSS51, PATJ, USP38, RORC, TDRD3, WWP1, ART3, PPARA, PADI2, APOBEC2, ESR1, NRG4, CLTCL1,
MRTFB, LRRC30, PHTF2, ECPAS, KIAA0232, SLC47A1, RPUSD4, KIAA0408, SRL, RPL3L, DCAF5, ANKRD23, RPS6KA3, SCN4A, RILPL1, DUSP3, C10orf71, HOMER1, KLHL33, PLCL1, MYO18B, DCAF8, OGDH, DNAAF9, ENO3,
NOS1, MIA2, UBE2D4, RHOBTB1, ACSS2, LRRC39, TAPT1, DNAJC21, PFKFB1, STAU2, C22orf39, ASB4, FAN1, SLN, PRKAR2A, ASB2, TNRC6C, GKAP1, PTPN3, B3GALNT2, SLC7A2, DGLUCY, MYF6, MAPT, LGALSL,
CD38, SIRT5, JPH1, KPNA3, XK, DTWD2, NDUFAF5, EEPD1, CACNA2D3, MAP4, CLPX, TCEA3, HJV, DOP1B, STYXL2, SMYD4, PDE7A, FBXL17, TMEM170B, KCNJ11, PCM1, ATP2A1, NR3C2, KIF1C, ZFP3,
TNNI2, PPP1R3B, SLC36A2, GCFC2, SYNPO, FXR1, LDLRAD4, PYGO1, KIAA1671, CUL4A, NNT, ZCCHC2, SPTB, BOLL, P2RY2, TTN, FYCO1, GTF2IRD2B, FOXN3, OTUD7B, NEB, KIAA1217, RALGAPA2, GNAL, CAMK2G,
PRKAA2, RP11-766F14.2, NMNAT3, TMEM266, PIK3C2B, DNAJC16, MROH8, COQ7, ABHD18, KANSL3, ANKRD46, GPR157, ZXDC, CAMSAP1, GFM1, SMTNL2, GPD1L, NDUFA9, MRPS30, ZBTB18, LYRM7, SLC37A1, UBE2G1, MITF, DDI2,
TMEM38A, RAF1, PAIP2B, EYA4, AKAP6, FBXO42, PRKAB2, PPP1R3C, ITGB6, E2F8, DYM, ZNF592, SGCG, FILIP1L, SLC25A4, COX10, NDRG2, MED14, DDIT4L, SLC49A4, CRY2, RCOR3, AKAP1, SESN1, ETFDH

Transcription factor: ZNF641 (zinc finger protein 641)
